Organism: Homo sapiens
Source: Probes & Drugs

Targets (4):
- HRH1 (histamine receptor H1): biochemical pActivity 5.54
- SIGMAR1 (sigma receptor chaperone 1): biochemical pActivity 5.53
- TMEM97 (transmembrane protein 97): biochemical pActivity 7.12
- HRH3 (histamine receptor H3): cellular pActivity 8.1

Compound: KSK94
